# BCKDK

Organism: Homo sapiens
Source: miEAA, miRTarBase mature

microRNAs (33):
hsa-miR-10a-5p, hsa-miR-548s, hsa-miR-6893-5p, hsa-miR-3926, hsa-miR-940, hsa-miR-4722-5p, hsa-miR-665, hsa-miR-615-3p, hsa-miR-1827, hsa-miR-7977, hsa-miR-4768-3p, hsa-miR-6849-3p, hsa-miR-7-5p, hsa-miR-6771-3p, hsa-miR-3929, hsa-miR-5690, hsa-miR-6720-3p, hsa-miR-891a-3p, hsa-miR-3675-3p, hsa-miR-6746-5p, hsa-miR-92b-3p, hsa-miR-4684-5p, hsa-miR-4649-3p, hsa-miR-6771-5p, hsa-miR-3190-5p,
hsa-miR-7160-5p, hsa-miR-6884-5p, hsa-miR-6808-5p, hsa-miR-103a-3p, hsa-miR-4478, hsa-miR-564, hsa-miR-485-5p, hsa-miR-125b-5p
